# PMC10197896-ijbsv19p2613s1.pdf-3-HNF4A-AS1 HNF4A

Organism: Homo sapiens
Source: Enrichr library Rummagene transcription factors
Set type: gene sets mined from supplementary tables of open-access papers
Resource: https://rummagene.com/

Genes (36):
CFAP57, AKR1D1, IL27, ACSM2B, GDPD4, HORMAD2, FETUB, TCP10L, ESR1, CYP4A22, ABCA8, CUX2, CYP4A11, FGF21, ANO1, HAO2, ADH1B, ACSM2A, ACSM5, IGFALS, CYP3A5, NR1I3, BCHE, CYP3A43, CFHR3,
ADH1A, TMSB4X, SLC6A1, DAO, PLIN1, ADH1C, CFHR4, MBL2, REN, SSTR1, F9

Study: PMC10197896
